GTEx eQTL 2025
Organism: Homo sapiens
Source: Harmonizome
Significance values for all gene-SNP pairs testing likelihood that SNP affects gene expression

MIS12 (chr17_5486808_A_G_b38; SNP on Chromosome 17 (Genotype Tissue Expression, rs1805462))
GABRB3 (chr15_26626629_C_T_b38; SNP on Chromosome 15 (Genotype Tissue Expression, rs12324185))
HP1BP3 (chr1_20990289_C_T_b38; SNP on Chromosome 1 (Genotype Tissue Expression, rs34740989))
C8orf58 (chr8_22599875_G_A_b38; SNP on Chromosome 8 (Genotype Tissue Expression, rs2272718))
SIGLEC12 (chr19_51500738_G_A_b38; SNP on Chromosome 19 (Genotype Tissue Expression, rs3810106))
ATXN3 (chr14_92057654_C_T_b38; SNP on Chromosome 14 (Genotype Tissue Expression, rs723302))
AP4M1 (chr7_100116427_G_T_b38; SNP on Chromosome 7 (Genotype Tissue Expression, rs4134888))
IQCB1 (chr3_121815773_GA_G_b38; SNP on Chromosome 3 (Genotype Tissue Expression, rs36021617))
MS4A14 (chr11_60397879_ATT_A_b38; SNP on Chromosome 11 (Genotype Tissue Expression, rs3217518))
CYP39A1, TDRD6 (chr6_46657537_A_G_b38; SNP on Chromosome 6 (Genotype Tissue Expression, rs9381468))
UVSSA (chr4_1387278_G_A_b38; SNP on Chromosome 4 (Genotype Tissue Expression, rs13123788))
SEC16A (chr9_136447160_T_C_b38; SNP on Chromosome 9 (Genotype Tissue Expression, rs3812591))
CLN6 (chr15_68253814_T_TCAAA_b38; SNP on Chromosome 15 (Genotype Tissue Expression, rs3084580))
S100A10 (chr1_151980409_C_T_b38; SNP on Chromosome 1 (Genotype Tissue Expression, rs2999528))
SULT2B1 (chr19_48572554_C_G_b38; SNP on Chromosome 19 (Genotype Tissue Expression, rs6509395))
ADAM32 (chr8_39076814_A_G_b38; SNP on Chromosome 8 (Genotype Tissue Expression, rs10092021))
SYK (chr9_90803717_A_G_b38; SNP on Chromosome 9 (Genotype Tissue Expression, rs1319677))
ESYT2 (chr7_158742131_T_C_b38; SNP on Chromosome 7 (Genotype Tissue Expression, rs35215816))
LRRC37A2 (chr17_45592707_G_T_b38; SNP on Chromosome 17 (Genotype Tissue Expression, rs1724413))
DLC1 (chr8_13372754_C_G_b38; SNP on Chromosome 8 (Genotype Tissue Expression, rs1729166))
RDH10 (chr8_73201266_A_T_b38; SNP on Chromosome 8 (Genotype Tissue Expression, rs867398))
SCAPER (chr15_76564886_C_A_b38; SNP on Chromosome 15 (Genotype Tissue Expression, rs2164102))
STX2 (chr12_130839094_C_G_b38; SNP on Chromosome 12 (Genotype Tissue Expression, rs11061163))
TYW1 (chr7_67073701_G_T_b38; SNP on Chromosome 7 (Genotype Tissue Expression, rs71563153))
RUNDC3B (chr7_87551362_A_T_b38; SNP on Chromosome 7 (Genotype Tissue Expression, rs4728702))
THRB (chr3_24447374_C_A_b38; SNP on Chromosome 3 (Genotype Tissue Expression, rs17787379))
RIPOR2 (chr6_24805842_A_C_b38; SNP on Chromosome 6 (Genotype Tissue Expression, rs1132352))
ZNF429, ZNF493 (chr19_21595336_C_G_b38; SNP on Chromosome 19 (Genotype Tissue Expression, rs73029504))
LRRC37A2 (chr17_45706437_A_G_b38; SNP on Chromosome 17 (Genotype Tissue Expression, rs62056909))
TVP23B (chr17_18783034_C_T_b38; SNP on Chromosome 17 (Genotype Tissue Expression, rs9807082))
